Kinase: MAP2K2 (mitogen-activated protein kinase kinase 2)
Organism: Homo sapiens
Source: KEA3, NetworKIN library
Content: substrates predicted by NetworKIN

Predicted substrates (63):
ZHX2, CLDN9, DUSP3, SFN, MAP3K8, SRC, IFNG, ELK1, SOS1, NTN1, MAP2K4, MAPK8IP1, PAK4, PXN, FLT1, ERBB3, EGF, KSR1, HRAS, VAV1, MAP3K1, SLAMF1, CDC25C, PIK3CB, JUN,
MCL1, LY9, MAPK3, SETD2, MOS, ARHGAP8, RRM2B, FYN, BRAF, PIK3CD, RGS12, MYH2, CTNNB1, IQGAP1, CASP9, DCC, PIK3CA, GAB2, PRKCD, PPP2R1A, MAP2K3, RAF1, DUS3L, MAPK1, PTPN3,
MAP2K6, EGFR, SH2D1A, PTEN, MAP2K2, PIN1, ABI1, PAK2, PPP2CB, SHOC2, PIK3CG, MAPK8, ARAF
